Organism: Homo sapiens
Source: KEA3, Cheng.PPI library
Content: binding partners compiled by Cheng and colleagues

Interacting proteins (8):
BIRC5, CENPA, HDAC8, INCENP, LNX1, NEDD4, NEDD4L, TACC2

Kinase: AURKC (aurora kinase C)
